Organism: Homo sapiens
Source: Enrichr library Rare Diseases AutoRIF Gene Lists
Set type: genes associated with a disease
Resource: https://amp.pharm.mssm.edu/geneshot/

Genes (114):
ABO, AGA, ALK, ANG, ARNT, ATF3, ATF5, BCL11B, BCR, C1S, CARMIL1, CCL5, CCR7, CD163, CD19, CD2, CD244, CD27, CD28, CD34, CD4, CD40, CD5, CD52, CD68,
CD69, CD7, CD70, CD79A, CD79B, CD84, CDH9, CORO1A, CPM, CR2, CRP, CTPS1, DAO, EBNA1BP2, EFS, FAS, FASLG, FHL2, FHL3, FOXP3, FYN, GAN, GATA2, GPT, GZMB,
HERC5, HIF1A, HP, ICAM1, IL10, IL12A, IL18, IL2, INA, ITK, JAK1, JAK2, KIR2DS5, KIR3DL2, KIR3DS1, KIT, KY, LAT, LCK, LUM, LYST, MAGT1, MAL, MEFV, MKI67,
MTOR, MUM1, MX1, NCR1, NOD1, NOD2, NODAL, OAS1, PAPPA, PCNA, PML, PRF1, RAB27A, RAN, RASGRP1, REN, RIPK2, RPL22, SARS1, SCT, SDC1, SH2D1A, SLAMF1, SRC, STAG2,
STX11, STXBP2, TCF3, TG, TGFB1, TIA1, TLR3, TNF, TRAF2, TRAF3, UCHL1, UNC13D, VIP, XIAP

Gene list: Virus associated hemophagocytic syndrome
